# mast cell chemotaxis

Organism: Macaca mulatta
Source: Gene Ontology annotations
Aspect: biological process
Evidence codes: IEA electronic annotation

The movement of a mast cell in response to an external stimulus.

Genes annotated directly (1):
- KIT (KIT proto-oncogene, receptor tyrosine kinase): involved in, IEA

Identifier: GO:0002551
Parent terms: is a leukocyte chemotaxis; is a mast cell migration
